BH4-deficient hyperphenylalaninemia C
Drosophila melanogaster, Alliance of Genome Resources disease annotations

A tetrahydrobiopterin (BH4)-deficient hyperphenylalaninemia that is characterized by hyperphenylalaninemia, depletion of the neurotransmitters dopamine and serotonin, and progressive cognitive and motor deficits and that has material basis in homozygous or compound heterozygous mutation in the QDPR gene, which encodes an enzyme involved in the salvage pathway for BH4, on chromosome 4p15.

Identifier: DOID:0081130
Synonyms: DHPR DEFICIENCY; DIHYDROPTERIDINE REDUCTASE DEFICIENCY; Dihydropteridine Reductase Deficiency Disease; HPABH4C; HYPERPHENYLALANINEMIA, TETRAHYDROBIOPTERIN-DEFICIENT, DUE TO DHPR DEFICIENCY; QDPR DEFICIENCY
Parent terms: is a autosomal recessive disease; is a tetrahydrobiopterin (BH4)-deficient hyperphenylalaninemia; is a phenylketonuria
Evidence codes: IEA electronic annotation

Associated genes (1):
- Dhpr (Dihydropteridine reductase): implicated via orthology, IEA based on QDPR (Hsa)
